Organism: Homo sapiens
Source: Harmonizome dataset CTD Gene-Disease Associations
Set type: disease
Association: gene-disease associations by manual literature curation
Measurement: association by literature curation

Genes (1645):
PPP3CA, IGSF1, TSC22D3, FASLG, CAT, LHB, CASP3, BCL2, STAR, MAPK3, MAPK1, GSTP1, FSHB, CDKN1A, BAX, FOS, TNF, FAS, NFE2L2, GJA1, HMOX1, CASP9, BDNF, IGF1, IL1B,
TP53, GSTM1, CASP8, GSR, AR, CYP1A1, IL6, HSPA5, RELA, JUN, NOS2, CCND1, SOD1, CYP11A1, ESR1, CYP2E1, IFNG, HSP90B1, AKT1, BCL2L1, CTNNB1, EGFR, VIM, GSK3B, CYP17A1,
ESR2, CYP3A4, SOD2, PDIA3, FASN, ALPL, EGR1, STAT3, ATF4, NR1I3, CD36, CYP1A2, VEGFA, FOSL1, ALB, DDIT3, VCAM1, ABCC2, PARP1, GPX1, TGFB1, ACOX1, HSPB1, ICAM1, ABCB1,
MAPK8, GADD45A, EPHX1, NFKB1, CALR, IGF1R, NQO1, CXCL8, NOS3, LHCGR, DUSP1, GSTA4, NR1I2, CYCS, TH, PCNA, SERPINE1, CXCL10, GPX3, PDIA4, TPM1, MKI67, SLC2A2, MMP9, CCN2,
TRIB3, CCL2, NR3C1, G6PD, BAD, CPT1A, PPARG, MYC, STAT1, CLU, CTTN, CTSD, SRD5A1, HSP90AA1, CREB1, ITGB1, CXCL12, MMP2, ALDH2, ACHE, PTGS2, JAK2, APP, GCLC, IGFBP3,
POR, IL2, TGFB2, EDN1, HSD3B1, HMGCR, CDKN1B, HSPA8, NFKBIA, FN1, LCN2, PTEN, ACAA2, ATF6, BTG2, CCNB1, ACTB, COL1A1, HSPA9, CD151, ABCC1, SCD, COL1A2, APAF1, TPI1,
APEX1, CYP19A1, CYBB, RAC1, TGFB3, CYP1B1, NOS1, SOAT1, SPP1, MT2A, HSPD1, CASP7, ATF2, ALDOA, BID, MGST1, MAPK9, INSIG1, NID1, GSTA3, GSTA2, SLC40A1, MAP2K1, TXNRD1, INHBA,
ATF3, NPC2, KLK3, XBP1, GAPDH, CTSL, VCP, IL4, XDH, AKT2, CAPN2, KLF6, C3, CSNK1A1, TFRC, EDNRA, SREBF1, FABP4, GDNF, ADIPOQ, TGFBR2, ODC1, RUNX2, CP, IL1A,
LEP, CDK4, PLAU, MAPKAPK2, C1QA, HSPA1A, LPL, CDH1, GPX2, RARA, CYBA, CEBPA, BIRC5, MPO, S100A6, RRM2, CKB, TNFRSF1A, IL10, HSPA4, DRD2, HSPA1B, ARG2, CDK2, MAOA,
MAPK14, RPSA, EIF2AK3, AHR, JUNB, RB1, IKBKB, PCK1, H2AX, TOP2A, TNFRSF12A, DNAJB1, CXCR4, ABCC3, CDK5, APOE, NFKB2, SP1, GPAM, CPT2, PSEN1, ALAD, ILK, ID2, PGR,
FOXO3, GPT, MCL1, SCARB1, HIF1A, DDIT4, SELENBP1, MAFK, ALDH1A1, DNMT3B, IGFBP7, IRS2, HSPH1, BNIP3, TIMP1, TNFSF10, GSTA1, GLUL, TIMP3, RAD51, STMN1, ECH1, EPO, NPM1, MAPKAPK3,
NR4A1, JAK1, HNF1A, FABP3, FANCC, TGFA, ANXA5, ANGPT1, PPARA, KRT19, APOB, MTOR, ABCA1, BIRC3, BCL2L11, LDLR, IER3, DNMT1, SRC, ANXA1, PML, TSHB, NGF, LIF, BHLHE40,
PSMB5, SREBF2, ATF5, DRD1, DBP, VASP, NOX4, FGF21, PLAT, AREG, CISH, BLVRB, ALCAM, NUPR1, CYP2C19, GSS, CDH2, HSPE1, CDKN2D, CCS, GPX4, HSDL2, PHLDA1, CDK1, CD40LG,
PROM1, CCL5, IGFBP1, ITGB2, PRLR, GATA6, MAPT, COL6A2, MXI1, E2F3, KLF2, CEBPB, FOSB, CTH, BMP2, CD14, CD44, TCF4, TIMP2, THRB, HSPB8, PRDX2, IMPACT, GADD45G, IGFBP5,
RELB, FBXO32, ABCG2, COX5B, MAP2, EMP1, TAC1, EIF4G1, ATP1B3, PLA2G2A, PDGFRB, COX5A, CASP1, TUBA1A, HSD11B1, ATP2A2, AGT, NR4A3, CCNE1, FXN, PLA2G4A, TNFAIP3, SLC27A1, ACTA2, TYMS,
CASP6, S100A8, DNAJB6, HSD17B10, KIT, SOCS2, TNFRSF11B, MT1A, EGF, RAF1, HSD11B2, CCNA2, THBS1, PRL, DNMT3A, SIRT1, GUSB, MT3, SHPRH, FXR1, RAB5A, PSMD6, DUSP6, ATP5F1B, MCM5,
PRDX1, MAP2K2, BIRC2, FABP5, TXN, TCP1, SLC6A3, ACSL1, GSTT1, CYP3A5, CFLAR, CSF2, BAG1, NRAS, ANGPTL4, IRS1, IGF2, SRXN1, CCND3, SLC2A1, HSF1, CDC25B, ATP1A1, ACADVL, MAP3K12,
PPP1R15A, IL23A, HDAC1, SMAD2, NTRK2, HIPK2, DBH, ZFP36L1, BAK1, KLF4, GSN, ELOVL6, INS, BCL3, NDRG1, SELENOP, G0S2, MAPRE1, MAPK10, NCF1, POMC, OCLN, CRYAB, SNCA, CLTC,
ATP7A, B2M, CITED2, NR1H3, UBE2C, NAMPT, CCND2, ERBB2, DGAT1, THRA, ACADM, TYRP1, CTSB, KRAS, LEF1, ATP2B1, NOTCH1, ZFP36, HSP90AB1, GALR1, PGK1, CDKN1C, CXCL1, VCAN, RRAS,
PPM1B, IDI1, PPARGC1A, VCL, ATM, CXCL2, FGFR1, BGLAP, ANP32E, UGP2, CKM, MDM2, CASP12, FKBP5, XRCC6, UCP2, MAPK11, DDR1, SQSTM1, SFN, CHAT, PDK4, CYP7A1, TJP1, MSH6,
PRNP, PDGFA, G6PC1, MIF, NEDD9, TKT, CHAC1, PRKCD, TUBB3, EIF2A, JUND, MAP3K7, HTRA2, GFAP, SHANK3, LGALS3, STIP1, ANXA4, WEE1, CASP2, S100A10, ASS1, PSMC3, PRKCZ, CCL3,
RAD50, ERO1A, TTC3, NTF3, STC2, RGS2, TNFSF11, LDHA, MRAS, PSMB10, APLN, PDIA6, CD9, CDC25C, PKM, GCLM, CBS, HYOU1, BSG, CYP2D6, GPNMB, EP300, FOSL2, CDC20, RHOC,
EZR, PSMD12, IL33R, CAST, ANXA2, GNRHR, CNN1, BBC3, PI4K2B, COL4A1, IL1R2, GSTM2, SESN2, CCT8, EEF1A1, USP18, TMSB4X, BCL2L2, PHGDH, SLC30A1, IDH1, GADD45B, FABP1, CDC42, KEAP1,
UGT1A1, BAG3, PSAT1, LDHC, PRKAA1, MSH2, LTF, DNAJB4, GAP43, BRCA2, HSD17B1, PTGES, ITGAM, CYP2C9, CCNB2, ACO2, DNAJA1, PIM1, MIR20A, TRPC2, DLD, RBBP4, ACSL5, YBX1, CD3G,
COL3A1, IER2, EDNRB, UNG, TSPO, TLR4, PSMB8, HADHB, GHR, INSL3, RAPGEF2, MAPK4, CCAR1, PAFAH1B3, EIF4EBP1, IGFBP2, PLK2, PSMB1, CRABP2, FABP2, GTF2H1, PCYT1A, CLOCK, PDE4B, CREM,
HRAS, GAD1, SLC1A2, ACADL, TNFSF9, MSMB, MAPK8IP1, HBB, WNT11, BMAL1, MGP, PDGFRA, KRT17, S100G, RBM25, NFATC4, DNAJB9, ITPR1, MAP2K3, TNNI3, HOMER1, NRP1, HMGCS1, PRDX6, LGALS1,
MGMT, GSTM3, MIR34B, FBXO9, TENT5A, TPM4, GSTK1, DIO2, GGT1, ACACB, ARHGDIA, CAV1, EEF2, GOT1, TF, KCNMA1, IKBKG, INSR, KLHL24, PGAM1, ABHD17A, CYB5A, SLK, SHC1, BIK,
GPD1, HMGB1, SLC2A3, FLT1, HNRNPR, MYH11, HMGCS2, NR4A2, PGD, ITGAV, MIR150, PDIA2, WNT4, AQP4, DNAJA4, CCT7, H1-10, ZYX, SHBG, CYP2C8, POU5F1, ACTR3, CD86, RND3, NES,
MOCS2, EGR2, SLC3A2, LOX, ATP5F1A, LTBR, PPM1A, CYP2B6, ITGA6, AGER, ALDH6A1, ISG15, CREBBP, SCGB1A1, HACL1, UBE2B, NISCH, SNRPE, SNAI1, RXRB, FKBP4, RGS4, PFN2, USP14, CREG1,
FBXO30, SCPEP1, RBM39, HBEGF, DPYSL4, NFATC3, ALDH9A1, VWF, LITAF, NCOR1, MCOLN1, PKDCC, CSN2, HDAC3, PLCB4, RHEB, MYL9, CXCL3, KDR, ARG1, ABCB11, CD40, RPS3, EIF3A, NR2F6,
DNM1L, GDF10, GLI1, DDX17, NME1, CDH16, EXOC4, CA2, FRMD8, RAN, HNRNPK, RAP1A, FADS1, BNIP3L, MAP3K1, CENPF, DDIT4L, RDX, HSPB6, ABHD4, MPG, RAB14, CALCA, PRKCA, SMAD3,
KLF5, RHOA, CSNK1D, TPM2, SOX18, NDUFS1, OSR1, SMURF1, ADM, CD55, TMPO, CPT1B, TM4SF1, CRP, CHUK, CDC25A, SLC20A1, HSPA2, STOM, GPC1, HIGD1A, CAD, LIPG, HOXB6, RPL36,
FTH1, TGM2, NPPB, CCNG1, TLR2, MMP1, SLC7A11, NR1D1, CKS2, FZD2, RRAS2, CCT5, KCNJ8, SRGN, HPRT1, AZIN2, MYLK, PGLS, ARIH2, PRDX5, PRODH, STAT2, RBP1, P4HB, HADH,
CCN1, IL18, APOA1, PON1, TXNIP, KRT8, CAMK2A, MARCKS, CSF1, VDAC1, ANP32A, KMT2A, MAP2K6, PCBP4, SFXN3, GAS1, PDK2, HOXA1, DST, ERCC5, FLNA, PSMD1, PLS3, ATP6V1A, PIGA,
PSME1, C9, ENO2, ATP1B1, NPPA, IL1RN, SLC2A4, TPD52L1, TXNL1, PTPN6, MX2, PNRC1, SIK1, FGF2, FBXL20, ARPC4, LAMTOR2, ME1, YWHAB, CALD1, PSMC2, FMO2, MTF1, VLDLR, KIF20A,
SOCS3, CTSH, DRD4, BACH1, RPS19, PPA2, FBLIM1, CLEC11A, SBNO1, SELE, ANXA3, CYP26A1, CXCL5, MTUS1, KLF9, XIAP, P4HA1, UGT1A3, CXCL11, SGK1, MMP13, PRM2, PRKCSH, PPP1R11, NUDC,
WDR46, SNRPN, IL13RA1, TNS1, TTR, FADS2, EHHADH, TFF1, FKBP1A, LMCD1, IRAK1, E2F1, SEC14L2, KRT16, SLC39A7, BTG1, NCOA1, HMGB2, ADORA2A, CALB1, NOX1, CLK1, POLB, SHH, ACTG2,
MYH10, ERCC1, IL2RA, PEBP1, PSMA2, EXOC1, RNF216, SPINK4, PTPRN2, MSH3, UGT1A6, PSMB9, PSMB4, TSC2, PTGER2, MTTP, MLH1, PMAIP1, SMC3, RAB27A, EPN2, DDB1, GRHPR, MSMO1, DHCR7,
TMSB10, CSNK2A1, POSTN, TUBB2A, HSD17B7, HTATIP2, DUSP10, TEK, AURKA, SP7, FKBP15, RASA3, BAZ1B, MT-CYB, CASKIN1, MAP1LC3B, MFGE8, NFAT5, PTMA, ID4, PPP2CA, CYP2A6, AKR1C3, CBR1, NR2F2,
SERPINE2, MBP, KCNK2, PMS2, RHOB, TSC22D1, CYP4A11, GCAT, F2R, MMP14, HMOX2, TNFRSF10B, PPP1R12A, THY1, CRAT, TAGLN, ALAS1, TK1, CCNE2, CLPS, NPAS2, SLC7A6OS, LY6G6C, HK1, ABTB2,
RPL6, CEBPG, DDAH1, GPD2, XPA, IMP4, FAM162A, SOCS1, CD70, GNAS, OAT, PF4, PHLDA2, MMP10, MAP3K8, ALDOB, XRCC4, SOD3, PSMA3, BMP4, IBSP, ZFAND5, ADIPOR2, YWHAE, PPIA,
DAB2, CYB5R3, F2, IL1R1, ANPEP, REL, IFIT3, ECI1, RNF5, ENTPD1, HDAC6, DDX28, TRA2A, HEXA, RPL13A, COLEC12, OSBPL1A, HIBCH, SNRK, MIR375, COX8A, RPL7L1, LUZP1, VNN1, ETS2,
HADHA, MYH6, CCL7, LYZ, KISS1, NAB1, STXBP1, NUCKS1, SERPINB8, RASSF1, MLLT11, NDRG2, TRPV1, SYP, RORA, SDC1, AKAP12, CES2, TRAPPC6B, POFUT2, EHBP1L1, DRAP1, ATP5MK, LRRC56, GTF2E2,
PLAC8, S100A13, SLC7A4, TRAF3, NEXN, DAP3, PNPLA8, TAP1, CCNA1, MTHFD2, ETS1, IL6R, RACGAP1, RPS6, CAPN1, CCL20, STAT5A, ALOX5AP, COCH, PDE4A, MAP3K14, HNRNPAB, TARDBP, CEBPD, XAF1,
MEX3B, ZFAND2A, MAF, SNAPC5, NIPSNAP3A, TMED2, GAPVD1, MAPKAP1, ITGA1, DBI, COX17, SARDH, ACP5, GATA4, GBP2, OGG1, CD74, FCGR2B, PRKCE, RAD54L, ACBD3, SPTLC2, MEST, RIGI, SLC38A4,
NRTN, PSPH, CTSS, UBC, SOX4, COPS2, PPP1R7, ELK1, G3BP2, LUC7L2, MIR26B, MAPK12, UBE2N, PRKAB1, LIMA1, RIDA, TRIM16, PTPRG, ETFDH, SMARCA2, UGCG, KIF2C, KRT18, SIAH2, CRELD2,
P2RX4, TCF3, BCL6, TIPARP, TACR1, ANAPC4, TMEM204, ANKRD13C, PECAM1, PCK2, WNT6, PWP2, HSD17B8, PTRH2, GLRA1, ACACA, MRPS6, HNRNPA3, HCK, UBE2L6, ABHD2, LRRFIP1, SET, HK2, SULT1A1,
GDF15, CAMKK2, FANCG, HSD17B11, HDAC4, SKAP2, IREB2, PLAAT3, RANBP1, ASNS, ID1, SH2D4A, HAMP, IGFBP4, TPM3, ERBB3, MED30, CRH, EPB41L2, PPP1R13L, MRPL15, MRPS25, B4GALT2, CBFA2T3, CNST,
RASIP1, ACOT8, CMKLR1, BIN1, CD4, IL16, ATP7B, IL11, ABCG1, SERPINC1, GAS6, DUSP5, PLG, BCL2A1, BHMT, PTK2B, ACSS2, DSP, SLC7A7, LRG1, ZEB2, ARPC1B, ITPR3, NXPE2, FAM78B,
ACO1, GSTT2, RAD52, RASSF7, QARS, USP47, AGPAT5, PAK1IP1, KCNT1, CDC42BPB, AFP, NOTCH2, FSHR, TPP1, ERBB4, MKNK2, CH25H, SCARB2, CLDN1, NFIC, NPY, NCOA2, DAPK1, PKLR, GSTO1,
IL6ST, SERPINH1, KLF10, CHEK2, DCT, QSOX1, IFI30, NFKBIE, ELL2, IRAK2, MBNL2, ARHGDIB, GM2A, PDCD6, FCGR2A, CCL26, USP32, GET1, NDUFB7, FKBP2, FASTKD2, SCNN1A, PDCD4, VDR, MT-CO1,
SORBS1, ALDH5A1, INHA, UBB, BCL10, IDE, NRP2, RFC5, DDB2, DMBT1, CCNL1, DCN, HSD17B4, CYP51A1, YWHAQ, ARL6IP5, ANKRD12, CACNA1C, PEPD, SMARCA4, FST, CXCL9, NRARP, FXYD4, CPNE3,
NDEL1, KLHDC3, CAB39, TMX4, RALB, ACTR2, RENBP, MFSD1, SUGT1, CERCAM, PIK3CA, PSMA5, CTNNA1, COL12A1, HNRNPH1, MRC1, MSN, NME2, PDLIM1, RETSAT, PGRMC1, ADRA1B, FADD, ENO1, SERPINB2,
DCXR, CEL, PFKL, CD8A, PXN, TRAF6, ABCG5, CNN3, TES, PTPRD, SLC11A2, F8, UBAP1, ELOA, EPB41L3, NAA50, MIR146A, TIMM10, THOC2, ASH1L, SSPN, RPL39, RBM17, CREBZF, CELA2A,
PLAUR, CDKN3, SLC22A5, PLK1, SERPINA1, PHYH, HDAC2, PVALB, SLC39A4, LY6E, GOT2, TPT1, THRSP, GCK, LEPR, CHEK1, TPD52L2, DIABLO, MB, ROCK2, NPHS1, AS3MT, SLC25A25, CROT, SULT1B1,
ZCCHC24, HDAC7, ITPA, DET1, EGFL7, ARID4A, RNMT, CYP24A1, S100A4, AK1, ANGPT2, CFI, AIF1, PHEX, RPS6KA1, PRMT1, IFITM1, HNF4A, PLBD2, DUSP15, SSNA1, AKR7A3, GNG5, SORBS3, SSB,
CHFR, TAF1, BAG5, POLR1H, ATG5, MTF2, CCL17, PLSCR1, ANKRD1, TNFAIP2, H1-0, P2RY2, FOXO1, PTGS1, MAP1B, BTG3, TRAF2, FDXR, USP2, TNFRSF21, CD59, TNFRSF1B, MMP3, TCEAL8, BIRC6,
UNC13B, LAMTOR5, FASTK, OAZ2, NOD1, SOX13, DNAJC7, STRN3, PSMA1, LAMP2, COQ8A, TLR3, PSMB3, FAT1, NR5A1, FGA, GUCY1B1, AHCY, NINJ1, MCM2, ISG20, IL7, CPS1, STX2, NKTR,
MBD4, MORN4, AP2B1, UGT2B17, ME2, MOXD1, FOXO4, ZNF32, STX6, AP4S1, TNRC6B, AMHR2, DSTN, KLF3, SLC13A5, HJV, HPGD, PPP4R3B, CCDC112, MOSPD3, TCF20, GATA2, ROCK1, SFRP2, PAWR,
XPC, MT1E, SNAI2, PGF, ADORA2B, EIF2S1, CCL11, A2M, DFFA, PSMA4, MCAM, WNT10B, EPRS1, WLS, TNK2, ELAVL2, IRF4, PSMD13, TAF9, NPEPPS, TLN1, ARAP2, PGRMC2, PRRC2C, PTCH1,
CYP26B1, PPARGC1B, PTTG1, FMO1, IL12B, GCH1, ABCC4, S100P, GEM, GPER1, LCK, SFTPB, SLC39A8, INSIG2, SOSTDC1, PFKFB2, UPP2, TNKS2, PLPBP, TCF21, SCN3B, ATP6V1C1, MUM1, PNKD, GFI1,
CORO1C, SLC30A2, SLC5A2, HECA, MYH14, SIVA1, CD2AP, ALG2, FCHSD2, USPL1, PTPRA, PPM1G, AQP1, SLC16A1, LIME1, IFT38, DHX32, TMEM245, SDR39U1, PTPN11, GSTZ1, STAT6, PAPSS2, SLC39A14, IL3,
NFIA, NFIX, INHBB, XRCC2, SLC27A3, CCRL2, NIT1, RFC1, RND1, NHERF1, CGA, UBR2, ATOX1, PEG3, GALR2, RFK, LIPE, IL9, WIPF1, EWSR1, RHBDF1, GALNT7, CCNT2, ABCB4, RELN,
ALAS2, GRIA3, NCAM1, NUCLEOLIN, AHNAK, S1PR1, RUNX1, MIR21, AVP, SLC17A7, KLC1, ATP5ME, NECTIN2, ERCC3, MR1, SMARCE1, EXOSC4, CTPS2, SMOC1, ACP1, RPS4X, HSPA1L, ALDH3A2, TXN2, F2RL1,
PAX6, OSGIN1, MUC1, MIR19A, GNPTG, SYNGAP1, FOXS1, XRCC5, LYN, LRP1, SNAPC2, S100A11, MIR205, CEP20, SGPP2, ACOT2, IL1RAPL2, POLDIP3, SORD, ALPP, WNT5B, SPARC, PRPS2, CDK16, S100A9,
STK4, EHD3, DNAJC2, CIDEB, CDK9, CLYBL, TNRC6A, REV1, ICAM2, ATP1B2, RBPJ, LTBP2, CSDE1, PHF20L1, STAU2, DDX46, PHLDA3, RRAD, NFIB, PPARD

Gene list: Testicular Diseases
Link: http://ctdbase.org/detail.go?type=disease&acc=MESH:D013733
